Organism: Homo sapiens
Source: ChEA3 tissue library, heart
Content: genes co-expressed with the factor in samples of this tissue

Co-expressed genes (300):
CIPC, SVIL, PPP2R3A, RCOR3, KIF1B, USP13, TARS3, MSI2, NR3C2, TBC1D4, ASB8, C1orf21, SAR1B, SAMD4A, VWA8, KPNA4, PTGR3, RBFOX1, MITF, NDUFS1, ATP8A1, RRAGD, ZYG11B, TRAK1, OSBPL1A,
CPEB3, ALPK3, NNT, UBR3, PCBD2, MLIP, SMARCA2, APOOL, NHLRC2, KBTBD12, C10orf71, PPARGC1B, EZH1, FBXL17, PPARA, USF3, USP46, CLPX, SLAIN2, TMLHE, PAIP2B, GHR, FBXO40, CUL4A, CLCN4,
FOXJ3, SFMBT1, MTUS1, APPL1, MYOM1, TACC2, PRKAA2, RIC8B, TFDP2, TMCC1, LMOD3, NCOA2, ACADSB, SESN1, LONRF2, FEM1A, ATG14, AGO4, DNAAF9, PCMTD2, ATP1A2, KANK1, LYRM7, MPP7, INSR,
EPM2A, PCCA, FILIP1, AFF1, NIPSNAP2, PHF10, GPR157, CH17-472G23.4, C2orf68, FBXO3, FAM217B, SLC25A27, ZBTB25, PDZRN3, CCSER2, BICRAL, RNF115, WWP1, PTGR2, PTCD2, PPP2R5C, ABLIM1, CLK4, CLIC5, AC013461.1,
SETDB2, SGCB, DCAF8, MRPS30, KIF21A, RNF150, COBL, ARPIN, CAND2, DUSP3, MAP4, RAVER2, ACACB, SORBS1, AKAP1, EIF4E3, MYLK3, ANK2, MXI1, CAVIN4, DYRK1A, DLAT, MEF2D, RMDN1, CRYZL1,
KIAA0232, TSHZ1, KIAA1217, TBC1D8, CS, CHCHD3, RNF144A, IQSEC1, QRSL1, ABCA5, VEZF1, ZNF41, GIGYF2, KIF13A, THSD4, TCAIM, TRMT9B, ACSS3, USP25, CRY2, NFIA, PHKA1, PDZD2, SORBS2, UBAP1L,
OBSCN, UBE2G1, YAF2, TMEM170B, PFKM, HDAC4, FRY, MYO18B, AMIGO1, GPR155, ANKRD46, AUH, KIF16B, HOMER1, HADHA, OPA1, LDB3, TMEM67, RPRD1B, PGM1, PARM1, UBN2, RALGAPA2, PLD1, ARHGEF9,
BTRC, WNK1, MTR, FBXO32, PLCL1, UNC45B, AKAP6, PPP2R5A, UBE2D4, DPP8, RBL2, VPS36, KLHL38, RNF146, EGF, ATE1, HSDL2, DSP, AK3, TMEM245, BKGD, PDLIM5, DCAF5, TMX4, IBA57,
TRIM69, CBR4, AR, PGM5, RDH13, SYPL2, NDUFA10, SOS2, MPDZ, ASB11, OLFML2A, RHOQ, MRTFB, SLK, EXOC6B, SDHA, MEF2A, TATDN2P3, PRKN, MAPT, SEMA4D, TOMM70, SPG11, SNX1, MGAT5,
NCAM1, SGCD, PPP1R12B, CLASP1, N4BP2L2, DRC8, NLRC3, ANKH, PKP2, BRD10, LDLRAD4, ADPRHL1, ZNF106, TECRL, PKIA, RBSN, BCO2, KLHL31, AKAP19, GID4, PPM1K, TOB2, BCL2, FBXW7, PEX13,
MYPN, LRRC2, NEBL, PPP3CB, VPS8, CNOT4, POPDC3, TNRC6A, USP2, C8orf44, RILPL1, RALGPS1, ERMP1, SRL, THRB, MYO18A, ATP5F1A, SFMBT2, MTMR9, FSD2, SCO1, FASTKD2, TNS1, CDK5RAP2, ALDH6A1,
EPM2AIP1, TCP11L2, ADSS1, NIBAN1, ENAM, LRRFIP1, ADAM23, ZBTB44, FOXJ2, NDUFA9, DLD, ATPAF1, PPTC7, KLHL7, SPHKAP, EGLN1, MARCHF6, FITM2, YY1AP1, PLPBP, ZNF577, TNRC6C, MTSS1, GPAT3, FAXDC2

Transcription factor: SATB1 (SATB homeobox 1)
